# Diamond-Blackfan anemia 7

Organism: Homo sapiens
Source: GenCC gene-disease validity submissions

Genes (1):
- RPL11 (ribosomal protein L11): strong (autosomal dominant, Labcorp Genetics (formerly Invitae)) PMID:19061985 PMID:19773262; strong (autosomal dominant, PanelApp Australia) PMID:19061985; definitive (autosomal dominant, G2P) PMID:19061985 PMID:19191325

Identifier: MONDO:0012938
